# PMC4535548 F14

Organism: Homo sapiens
Source: Enrichr library PFOCR Pathways 2023
Set type: genes read from a pathway figure of a published paper
Resource: https://pfocr.wikipathways.org/

Genes (12):
BAD, GDF15, ILK, MCL1, MDM2, MTOR, NANOG, PDK1, PTEN, RHEB, TSC1, TSC2

Study: PMC4535548
